deaminated glutathione amidase activity
Canis lupus familiaris, Gene Ontology annotations

Catalysis of the reaction: N-(4-oxoglutarate)-L-cysteinylglycine + H2O = 2-oxoglutarate + L-cysteinylglycine.

Identifier: GO:0110050
Parent terms: is a hydrolase activity, acting on carbon-nitrogen (but not peptide) bonds, in linear amides
Aspect: molecular function
Evidence codes: IEA electronic annotation

Genes annotated directly (1):
- NIT1 (nitrilase 1): enables, IEA
